Set: female germ cell nucleus
Species: Homo sapiens
Database: Harmonizome dataset COMPARTMENTS Text-mining Protein Localization Evidence Scores
Description: The nucleus of the female germ cell, a reproductive cell in females. (Gene Ontology, GO_0001674)
Set type: cellular component
Association: protein-cellular component associations from automated text-mining of biomedical literature
Measurement: association by text-mining

Genes (254):
CBARP, CDK1, CCNB1, CCNB2, GDF9, BMP15, NPM2, WEE2, H1-8, GNRH1, CDC25B, PDE3A, PLA2G6, TNFAIP6, AREG, HSD17B6, PADI6, ZAR1, INS, COIL, IGF1, EREG, GPR149, NLRP5, SLC30A9,
IFI30, AURKA, ATIC, OOSP1, HAS2, FGD3, MAPK1IP1L, TUBA1A, FIGLA, CYP51A1, RPS6, CPEB1, PLK2, NLRP9, HSD3B1, SLC39A12, POU5F1, POU5F1B, PLK1, SLC30A6, ZP2, EIF4ENIF1, LHCGR, H3-7, H3-3A,
H3-3B, CDC25C, CCNJ, FANK1, GPR3, GBX1, WEE1, FSHR, SRSF2, HSD3B7, H4C15, H4C2, H4C1, H4C14, H4C5, H4C3, H4C12, H4C8, H4C9, H4C11, H4C4, H4C16, H4C6, H4C13, PDE4A,
YBX2, CALM2, FBLL1, CALM3, PGF, CALM1, CBS, CCRL2, SCAMP4, ALB, SLC39A10, PIK3CG, FRRS1L, NUMA1, PRKAB1, HRAS, NPBWR2, TRIB2, HOXC9, TLE6, SNRPC, PKMYT1, DND1, SLC39A9, MED18,
CDK7, ZP4, MAPK3, PLCB1, ZHX2, GJA1, DMRTA1, FST, RHCG, TBP, SLC39A13, CYP19A1, MAPK15, SMC1B, PAQR8, KIF11, PAPOLB, NANOG, PRPS1L1, AURKB, AVEN, DNMT3L, SNRNP27, PGRMC1, STAG3,
PTGS2, SLC7A6, PTDSS2, TAF6, PHF20, CCNO, CSN1S1, SLC6A9, KSR1, SLC30A7, UBC, INCENP, GFPT1, IGF2R, OPRD1, PTGER2, NOBOX, CNTLN, MAPK14, BCL2L10, HDAC1, NPPC, PTGER3, RPS27A, ZP1,
PLA2G4C, DPPA4, MNAT1, DYNLT3, FZR1, PSMB6, MBP, AKT1, FGF1, RBKS, PPP2R1A, ADCY2, UBB, CDK2, SUCLG1, SPATA16, PDE4D, SNRPN, ADCY3, CSNK2B, PAQR7, BUB3, SELPLG, SLC39A7, PFKL,
ADCY9, HOXC6, RPS6KA2, HOXA4, CAMKK2, CMKLR2, PLAT, TRPC7, TRIM37, NPM1, FBXO5, GAS6, LIN28B, BMP10, PDE4DIP, NCAPD2, PTPA, SMC3, NUCLEOLIN, CLTA, NPM3, MKNK2, PKN2, IRX2-DT, DUSP6,
BIRC5, TOP1, KITLG, MGAM, STAU2, DUSP3, BUB1B, SLC4A8, CSNK2A1, CAMK2G, H2AB1, BNC1, LINS1, H2AB2, BMAL1, DNMT1, NCAPD3, ADCY8, PRL, DPPA2, BTC, DNTT, PDE9A, GJB1, SLC30A2,
PRPS1, RHOBTB2, SERPINB6, WHAMM, MAD2L1P1, MAPK1, ESR1, RCC1, SPIN1, SLBP, ADCY6, SLC39A14, SMS, LMNA, INHBB, CXXC1, SLC39A8, NLRP2, NDC80, SMARCA5, DNMT3B, CHORDC1, CDX2, G6PD, TRIB1,
IFNGR2, JMY, CMKLR1, PDCD6IP
